Organism: Homo sapiens
Source: ChEA3 tissue library, brain
Content: genes co-expressed with the factor in samples of this tissue

Co-expressed genes (300):
CNOT12, HSPG2, LAMA5, AGRN, EEF2, TTYH3, PBX2, CTB-60B18.23, COL5A1, CGB7, PTK7, SF3A2, ATXN2L, SLC7A5, FSCN1, WDR86, PRKCSH, KHSRP, TRIM28, SEPTIN9, IGF2, COL18A1, PTPRF, ISYNA1, PLXNB2,
MAZ, CDH3, KRT18, KRT8, HAND1, GATA3, FASN, NDST1, PRRC2A, U2AF2, FIGNL2, TMEM259, DAG1, KANK4, SCRIB, CLDN6, WNT6, FBN3, KB-1269D1.8, RHOXF1P1, DSP, JUP, KDM6B, ANO9, SCAF1,
GANAB, MXRA5, CTB-60B18.22, BAG6, SCARF2, AKT1, SRRM2, PLXNA1, RHOXF1P3, MXRA8, SPINT1, HNRNPUL1, MEGF6, GNB2, PPDPF, TBX3, ZMIZ1, POLR2A, GABRP, SF1, TNRC18, COL12A1, PRR12, OBSL1, VTCN1,
RAI1, ADAMTS7, EFNA2, PLPPR3, FKBP10, SRC, BCAM, ARHGDIA, H1-10, ILF3, LYPD6B, TMEM132A, RRBP1, LMNB2, SP6, STRN4, ANKRD63, CALR, P4HB, MMP14, CARM1, IGLON5, COL4A2, FBRS, SULF2,
PRR15, UTS2R, EIF4G1, KDELR1, EPS8L2, VGLL1, GOLGA2P7, KIF26A, SEC61A1, ARFGAP1, LAMB1, GALNT2, ADGRA2, BNC1, TPM1, CACNA1H, PDLIM7, SREBF2, B4GALNT4, MAST2, PXDN, FURIN, CDH24, INPPL1, LMF2,
SEMA3F, ITGB6, LASP1, NBEAL2, SERPINH1, CDH1, GDF6, SELENON, PTBP1, ACTN4, ZNF865, RBBP8NL, NLGN2, ZYX, MARCKSL1, MYL7, NOTCH3, CAPN1, PTPN23, GNAS, INTS1, CELF3, DBN1, FADS2, DMPK,
CSNK1E, CNTFR, BMP1, PRRT4, COL3A1, RAPGEF1, WIZ, NCOR2, CPZ, APC2, NXPH4, TRAF7, UBA1, UPF1, PRAG1, SHC2, BCL9L, NHSL3, CIC, FUS, DOT1L, LLGL1, CHPF, SPPL2B, CDC42BPG,
PDIA3, GRAMD1A, HDLBP, FBXL19, DCAF15, NDOR1, NYNRIN, SLC38A10, COL5A2, NUCB1, RHOXF1P2, ABL1, CD276, IGSF3, RALY, PABPC1, SEC16A, ANKRD52, SUPT5H, DOK4, ARHGAP33, RAVER1, TSSK5P, COL26A1, DLGAP4,
HAPLN1, FBLN1, ADAMTSL4, MGAT4B, ATN1, NACC1, HDAC10, KDM5C, PTMS, PRR36, DAZAP1, SLC39A7, PLCG1, CAMSAP3, CDK16, TIMP2, SLC2A3, SLC12A4, COL1A1, RNF44, EMILIN1, PKP3, LTBP4, HDAC7, PRRC2B,
ZNF316, PLD3, AMOT, RAB11B, IGFBP2, MMP15, SZRD1, AHNAK, SDF4, NT5DC2, KLHL17, EPAS1, YBX1, GNAI2, MDFI, WDR6, TPM4, TAF15, CPSF1, FLNB, MMP23A, SAMD4B, RPL28, RAD23B, MFGE8,
BTBD2, UBTF, APH1A, FN1, LDB1, CACNG4, LRP5, RPS9, CSNK1D, RAB5C, YAP1, ZMIZ2, PACS1, SBF1, HDGF, CHERP, GNB1, GPSM1, SCT, HCFC1, ADAMTS10, ZBTB12, NFE2L1, EFEMP2, CFL1,
SEMA3C, CIRBP, BAHCC1, HNRNPUL2-BSCL2, H1-0, SMARCA4, MLLT1, ERF, FSTL1, SLC7A1, HNRNPL, ZNF512B, ZFAND3, MAN2B1, EPCAM, TCF3, S100A11, PFN1, MCL1, CLDN7, TRIOBP, SBK1, DCHS1, LENG8, CD99

Transcription factor: ZNF703 (zinc finger protein 703)
